# MBD3 (methyl-CpG binding domain protein 3)

Organism: Homo sapiens
Source: ChEA3 tissue library, endocrine glands
Content: genes co-expressed with the factor in samples of this tissue

Co-expressed genes (300):
SHKBP1, HSPB1, ARHGDIA, FKBP8, ABHD8, ZDHHC8, ULK1, AGAP3, FBXW5, MAF1, PRR14, SLC25A23, PTPA, NSMF, SORBS3, STARD10, ZNF768, TPGS1, HOMER3, PTMS, SCAF1, SLC25A6, GNA11, ABHD16B, BCAR1,
PIP5K1C, PELP1, MAPK3, LRP3, BTBD2, TMUB1, NRSN2, ZNF865, CENPB, SH3GL1, CCDC124, PIGQ, CPTP, DYNLRB1, HSD11B1L, TNFRSF1A, FBXW4, MLF2, YIPF2, TLE5, CSNK1G2, MAP2K2, PPP2R5B, SNPH, KDELR1,
CIC, RNPEPL1, CDIPT, FLOT1, ATF6B, PDAP1, SCAMP4, TMEM259, RPS19BP1, CNPPD1, NFIC, SSNA1, ZNF428, BSG, MAP3K10, THAP7, NR1H2, RPS6KA4, CAPNS1, PKN1, CYB561, MEGF8, CCDC92, RPL8, SDF4,
CCDC159, EHD2, ATP13A1, SSBP4, SPR, SLC12A9, LSR, B3GALT6, TDP2, VAT1, LMF1, PPP6R1, PCBP4, TNK2, PTDSS2, EEFSEC, GAS2L1, PTGES2, TMEM205, NR2F6, MACROH2A2, URM1, ATN1, ATP5F1D, CDPF1,
CFAP298, FAAP20, MVP, SART1, PRRC2A, TNIP2, RABEP2, NAPA, HSF1, ZNF784, THAP4, CBX6, MDFI, RCN3, INTS11, ACTN4, ARSA, MLLT1, ZNF575, CLTB, RXRA, PLEKHN1, CRB3, ACTR1B, CERCAM,
DDX51, RUSC2, CDC34, ZNF598, LDLRAP1, TMEM129, PNPLA6, SRRM3, KLC2, HMG20B, RNF187, HIRIP3, AKT1, COMTD1, AGPAT1, MAP2K7, CD248, RABAC1, THEM6, TLNRD1, INTS1, EIF3C, HRAS, PXN, TFE3,
CDK16, CCDC74A, RAB40C, DYNC2I2, GAK, RPUSD1, C1QTNF1, AGPAT2, PRKCSH, ZNF524, DGKQ, PNKD, ZNF837, ANO8, PANX2, S100A11, BABAM1, CHTF8, TAF6, ZNF219, ZBTB22, RARRES2, DMTN, TRIM47, MT-ND6,
PRR12, TSPO, SLC35A4, ADGRB1, PWWP2B, TNIP1, GNAI2, GAA, MINK1, MYL9, MED25, GPAA1, INPPL1, USF2, DNAJB2, SHC2, FLOT2, PIK3R2, UBAC2, AIP, OGFR, HGH1, PCGF2, MROH8, GPI,
RP11-61L23.2, ISOC2, EEIG1, MBOAT7, LYNX1, FSTL3, CCDC106, ARTN, DCTN1, AGPAT3, ZFPM1, PLCXD3, NT5DC2, TMEM179, TBL3, RTL8A, THRA, WNT7A, SLC39A3, NUCB1, C19orf73, GPC1, RIN3, CCDC74B, ZFPL1,
SEMA3B, RAB11FIP3, PITPNM2, PRRX2, TAF6L, MRPL54, SACK1H, ANTKMT, ROM1, RNASEK, CD99, INTS15, TADA3, TAOK2, PARP3, FLII, RAB11B, MRPL28, SERINC2, SLC25A11, TSR3, MRPS34, PITPNM1, XKR8, MXD4,
IQSEC2, PKP3, CTXN1, FLYWCH1, SIGIRR, FZD2, ARHGAP4, BORCS6, PRKAR1B, REXO4, CHST14, WDR91, DAG1, SH3GLB2, MAGEE1, KIAA1191, TAFA5, MARCHF9, APLP1, KCNH3, IQCE, CDK18, GIT1, TRADD, CCDC85B,
FIZ1, FGF17, SCAMP5, GPS1, LGALS1, F8A1, VARS1, KLK4, TAPBP, ENTPD6, CHPF, CA11, PRR36, AC138969.4, GPRIN2, ZYX, MZT2B, BEGAIN, PPARD, GUCY2D, TNFSF12, LRP10, CRYBA2, CXCL16, VARS2
